Disease: gnathodiaphyseal dysplasia
Species: Caenorhabditis elegans
Database: Alliance of Genome Resources disease annotations
Description: An osteochondrodysplasia characterized by cementoosseous lesions of the jawbones, bone fragility, bowing/cortical thickening of tubular bones, and diaphyseal sclerosis of long bones that has material basis in heterozygous mutation in the ANO5 gene on chromosome 11p14.3.
Identifier: DOID:0111533
Synonyms: GDD; gnathodiaphyseal sclerosis; Levin syndrome 2; osteogenesis imperfecta, Levin type; osteogenesis imperfecta with unusual skeletal lesions
Parent terms: is a autosomal dominant disease; is a osteogenesis imperfecta; is a Jaw Abnormalities
Evidence codes: IEA electronic annotation

Associated genes (1):
- anoh-1 (Anoctamin): implicated via orthology, IEA based on ANO5 (Hsa), Ano5 (Mmu)
